Organism: Bos taurus
Source: Gene Ontology annotations
Aspect: biological process
Evidence codes: IEA electronic annotation

Genes annotated directly (2):
- SH2B3 (SH2B adaptor protein 3): involved in, IEA
- ANXA1 (annexin A1): involved in, IEA

Further genes annotated to more specific terms (3):
- HMGB1 (high mobility group box 1)
- IL6 (interleukin 6)
- XKR8 (XK related 8)

GO term: neutrophil homeostasis
The process of regulating the proliferation and elimination of neutrophils such that the total number of neutrophils within a whole or part of an organism is stable over time in the absence of an outside stimulus.
Identifier: GO:0001780
Parent terms: is a leukocyte homeostasis; is a myeloid cell homeostasis
Child terms with annotated genes: neutrophil apoptotic process (1); neutrophil clearance (3)
